kainate selective glutamate receptor activity (GO:0015277)
Homo sapiens, miEAA, GO Annotations indirect mature

microRNAs (99):
- hsa-let-7f-2-3p
- hsa-miR-101-3p
- hsa-miR-1185-1-3p
- hsa-miR-1185-2-3p
- hsa-miR-1226-3p
- hsa-miR-1228-3p
- hsa-miR-1238-3p
- hsa-miR-1255b-2-3p
- hsa-miR-126-5p
- hsa-miR-1277-5p
- hsa-miR-1278
- hsa-miR-1303
- hsa-miR-144-3p
- hsa-miR-186-5p
- hsa-miR-190a-3p
- hsa-miR-196a-5p
- hsa-miR-26b-5p
- hsa-miR-3122
- hsa-miR-3123
- hsa-miR-3140-3p
- hsa-miR-3177-5p
- hsa-miR-3201
- hsa-miR-329-3p
- hsa-miR-335-5p
- hsa-miR-338-3p
- hsa-miR-339-5p
- hsa-miR-362-3p
- hsa-miR-365a-5p
- hsa-miR-365b-5p
- hsa-miR-3675-5p
- hsa-miR-3686
- hsa-miR-3692-5p
- hsa-miR-3913-5p
- hsa-miR-3925-5p
- hsa-miR-4421
- hsa-miR-448
- hsa-miR-450a-1-3p
- hsa-miR-450b-3p
- hsa-miR-4511
- hsa-miR-4652-3p
- hsa-miR-4659a-3p
- hsa-miR-4659b-3p
- hsa-miR-4666a-5p
- hsa-miR-4686
- hsa-miR-4691-5p
- hsa-miR-4731-5p
- hsa-miR-4743-3p
- hsa-miR-4775
- hsa-miR-4778-3p
- hsa-miR-4791
- hsa-miR-4795-3p
- hsa-miR-493-5p
- hsa-miR-5002-5p
- hsa-miR-5011-5p
- hsa-miR-5089-5p
- hsa-miR-5193
- hsa-miR-548ae-3p
- hsa-miR-548ah-3p
- hsa-miR-548aj-3p
- hsa-miR-548am-3p
- hsa-miR-548aq-3p
- hsa-miR-548b-3p
- hsa-miR-548j-3p
- hsa-miR-548x-3p
- hsa-miR-5581-3p
- hsa-miR-5582-3p
- hsa-miR-5589-5p
- hsa-miR-5699-3p
- hsa-miR-586
- hsa-miR-590-3p
- hsa-miR-6071
- hsa-miR-617
- hsa-miR-634
- hsa-miR-6513-5p
- hsa-miR-670-3p
- hsa-miR-670-5p
- hsa-miR-6728-3p
- hsa-miR-6728-5p
- hsa-miR-6748-3p
- hsa-miR-6749-3p
- hsa-miR-6751-5p
- hsa-miR-6752-5p
- hsa-miR-6757-3p
- hsa-miR-6773-3p
- hsa-miR-6780a-3p
- hsa-miR-6792-3p
- hsa-miR-6803-5p
- hsa-miR-6835-5p
- hsa-miR-6842-5p
- hsa-miR-6875-3p
- hsa-miR-6881-3p
- hsa-miR-6890-5p
- hsa-miR-7110-5p
- hsa-miR-7111-3p
- hsa-miR-769-3p
- hsa-miR-8064
- hsa-miR-8485
- hsa-miR-887-5p
- hsa-miR-93-3p
